positive regulation of lipid catabolic process
Homo sapiens, Gene Ontology annotations

Any process that activates or increases the frequency, rate or extent of the chemical reactions and pathways resulting in the breakdown of lipids.

Identifier: GO:0050996
Synonyms: positive regulation of lipid breakdown; positive regulation of lipid catabolism; positive regulation of lipid degradation; up regulation of lipid catabolic process; up-regulation of lipid catabolic process; upregulation of lipid catabolic process
Parent terms: is a positive regulation of catabolic process; is a positive regulation of lipid metabolic process; is a regulation of lipid catabolic process
Regulates: positively regulates lipid catabolic process
Child terms with annotated genes: positive regulation of triglyceride catabolic process (7); positive regulation of fatty acid beta-oxidation (10); positive regulation of phospholipid catabolic process (3); positive regulation of glucosylceramide catabolic process (1)
Aspect: biological process
Evidence codes: IDA direct assay; IEA electronic annotation; ISS sequence or structural similarity

Genes annotated directly (11):
- ADIPOQ (adiponectin, C1Q and collagen domain containing): involved in, ISS; IEA
- ANGPTL3 (angiopoietin like 3): involved in, IDA PMID:12565906
- IL1B (interleukin 1 beta): involved in, IEA; ISS PMID:16865359
- ABHD5 (abhydrolase domain containing 5, lysophosphatidic acid acyltransferase): involved in, IEA
- ADIPOR1 (adiponectin receptor 1): involved in, IDA PMID:12802337
- SCT (secretin): involved in, ISS; IEA
- ADRB3 (adrenoceptor beta 3): involved in, ISS
- CLSTN3 (calsyntenin 3): involved in, ISS
- APOA5 (apolipoprotein A5): involved in, IDA PMID:16806135
- ADORA1 (adenosine A1 receptor): involved in, IEA
- APOA2 (apolipoprotein A2): involved in, IDA PMID:8640403

Further genes annotated to more specific terms (17):
ABCD2 PNPLA2 IRS1 ABCD1 APOA4 PLIN5 IRS2 PRKCD DAGLB APOC2 TWIST1 PRKACA CPT1A PPARA AKT2 MTLN ENPP7
